Organism: Homo sapiens
Source: Human Phenotype Ontology gene annotations

Genes with this phenotype in their diseases (1):
- EIF2AK3 (eukaryotic translation initiation factor 2 alpha kinase 3): Wolcott-Rallison syndrome (OMIM:226980)

Phenotype: Irregular tarsal ossification
Defective ossification in an irregular pattern of the seven bones of the foot comprising the calcaneus, talus, cuboid, navicular, and the cuneiform bones.
Identifier: HP:0008134
Synonyms: Irregular tarsal centers; Irregular tarsal centres
Parent terms: is a Abnormal tarsal ossification
